Organism: Mus musculus
Source: CellMarker 2.0
Tissue: Nodose
Condition: normal

Marker genes (4):
- Emcn (endomucin): experiment (PMID 31730854)
- Ecscr (endothelial cell surface expressed chemotaxis and apoptosis regulator): experiment (PMID 31730854)
- Igfbp7 (insulin-like growth factor binding protein 7): experiment (PMID 31730854)
- Cdh5 (cadherin 5): experiment (PMID 31730854)

Cell type: Endothelial cell, Nodose
Cell Ontology: CL:0000115
Papers: Genetic Identification of Vagal Sensory Neurons That Control Feeding. Cell 2019 (PMID 31730854)
